Phenotype: lateral ocellus
Species: Drosophila melanogaster
Database: FlyBase phenotype annotations (phenotypic class, or the anatomical structure affected)
Description: Lateral ocellus located on the ocellar triangle of the dorsal postfrons of the adult head, medial to the interocellar bristles. There are two of these, each one with around 100 photoreceptors (Dorkenwald et al., 2024).
Identifier: FBbt:00004506
Synonyms: pOC; posterior ocellus
Parent terms: is a ocellus

Genes whose perturbation gives this phenotype (5):
- fu (fused): fu<1> PMID:8674424
- hh (hedgehog): hh<ts2> PMID:8674424
- noc (no ocelli): noc<7> PMID:9175495; noc<2> PMID:9175495
- oc (ocelliless): oc<2> PMID:8582270; oc<otd-YH13> PMID:8582270; oc<otd-XD87> PMID:8582270; 1 more
- wg (wingless): wg<Act5C.PS> PMID:8674424
